Organism: Homo sapiens
Source: Rat Genome Database disease ontology annotations
Evidence codes: IAGP association of genotype and phenotype

Genes annotated directly (1):
- RNU6-1 (RNA, U6 small nuclear 1): IAGP from ClinVar; IAGP from OMIM

Disease: retinitis pigmentosa 103
A retinitis pigmentosa that is charaterized by onset of night blindness and/or loss of peripheral vision in adolescence and that has material basis in heterozygous mutation in the RNU6-1 gene on chromosome 15q23.
Identifier: DOID:0051094
Parent terms: is a autosomal dominant disease; is a retinitis pigmentosa
